Organism: Caenorhabditis elegans
Source: Alliance of Genome Resources curated wild-type expression

Genes expressed here (26):
- unc-86 (Transcription factor unc-86): (L4 larva Ce, expression assay) PMID:32814896; (Nematoda Life Stage, immunohistochemistry) PMID:2257628; 1 more
- mbr-1 (Mblk-1-related factor 1): (Nematoda Life Stage, in situ reporter) PMID:33378642
- lin-41 (Protein lin-41): (Nematoda Life Stage, expression assay) PMID:35622497
- ceh-41 (Homeobox domain-containing protein): (L4 larva Ce, in situ reporter) PMID:32814896
- ceh-30 (Homeobox protein ceh-30): (L4 larva Ce, in situ reporter) PMID:32814896
- exc-7 (RRM domain-containing protein): (newly molted young adult hermaphrodite Ce, expression assay) PMID:32550450
- ceh-27 (Homeobox domain-containing protein): (L4 larva Ce, in situ reporter) PMID:32814896
- ceh-89 (Homeodomain-only protein): (L4 larva Ce, expression assay) PMID:32814896
- ceh-82 (Homeobox domain-containing protein): (L4 larva Ce, in situ reporter) PMID:32814896
- pdf-1 (Pigment dispersing factor homolog pdf-1): (Nematoda Life Stage, in situ reporter) PMID:33378642
- ceh-21 (Homeobox protein ceh-21): (L4 larva Ce, in situ reporter) PMID:32814896
- ceh-44 (Homeobox protein cut-like ceh-44): (L4 larva Ce, expression assay) PMID:32814896
- ceh-38 (Homeobox protein ceh-38;One cut domain family member): (L4 larva Ce, in situ reporter) PMID:32814896
- ttx-1 (Homeobox protein ttx-1): (L4 larva Ce, expression assay) PMID:32814896
- che-7 (Innexin): (Nematoda Life Stage, in situ reporter) PMID:19621339
- ceh-74 (Homeobox domain-containing protein): (L4 larva Ce, in situ reporter) PMID:32814896
- ceh-39 (Homeobox protein ceh-39): (L4 larva Ce, in situ reporter) PMID:32814896
- unc-9 (Innexin;Innexin unc-9): (Nematoda Life Stage, in situ reporter) PMID:19621339
- glc-3 (Ig-like domain-containing protein): (Nematoda Life Stage, in situ reporter) PMID:33378642
- ceh-88 (Homeobox domain-containing protein): (L4 larva Ce, in situ reporter) PMID:32814896
- zag-1 (Zinc finger E-box-binding homeobox protein zag-1): (L4 larva Ce, in situ reporter) PMID:32814896
- ahr-1 (Aryl hydrocarbon receptor protein 1): (Nematoda Life Stage, in situ reporter) PMID:15136141
- ceh-100 (Homeobox domain-containing protein): (L4 larva Ce, expression assay) PMID:32814896
- gpa-16 (Guanine nucleotide-binding protein alpha-16 subunit): (Nematoda Life Stage, in situ reporter) PMID:10192394
- ceh-58 (Homeobox domain-containing protein): (L4 larva Ce, expression assay) PMID:32814896
- ceh-48 (One cut domain family member): (L4 larva Ce, in situ reporter) PMID:32814896

Structure: RIPR
Embryonic cell of pedigree ABarappaaaa, ring/pharynx interneuron, only direct connection between pharynx and ring.
Identifier: WBbt:0005049
Synonyms: ABarappaaaa
Parent terms: is a head neuron; is a RIP; is a embryonic cell; part of anterior ganglion (post)
